Organism: Homo sapiens
Source: Probes & Drugs

Targets (6):
- CYP2C19 (cytochrome P450 family 2 subfamily C member 19): biochemical pActivity 6.3
- CYP2C9 (cytochrome P450 family 2 subfamily C member 9): biochemical pActivity 5.1
- CYP2D6 (cytochrome P450 family 2 subfamily D member 6 (gene/pseudogene)): biochemical pActivity 4.85
- CYP3A4 (cytochrome P450 family 3 subfamily A member 4): biochemical pActivity 6.3
- POLB (DNA polymerase beta): biochemical pActivity 4.4
- RORC (RAR related orphan receptor C): biochemical pActivity 4.65

Compound: PD230504
